# ZNF681 (zinc finger protein 681)

Organism: Homo sapiens
Source: ChEA3 tissue library, brain
Content: genes co-expressed with the factor in samples of this tissue

Co-expressed genes (300):
SH2D3A, SRSF3, CBR4, TLK1, KIAA0586, EIF4E, ZNF736P7Y, SLX4IP, ZNF286A, CSNK1A1, FANCI, CENPK, XRCC5, RO60, COPB1, PRTG, SNRPGP10, TOR1AIP2, ZNF254, LDHB, TFPI, MMS22L, ANKRD10, WNK3, LSM12,
TMEM33, SALL3, MTF2, PSMA4, MRPS11P1, PSMA2, HCAR1, NUP43, TECRL, SLC35F1, RAD54B, ILF2, DCLRE1C, CHD7, ANP32E, TMEM41B, TOB1, HELB, SINHCAF, CPSF3, RRM1, NANOG, NR6A1, C3orf70, CHP1,
THRAP3, RPL21, RDH16, ZNF239, BRCA2, HELLS, CXADR, PHIP, NUSAP1, TMEM236, PPP1CB, AC007325.1, H2AZ1, MS4A1, MRPL42, ABCB5, RP5-1000K24.2, RP11-748L13.2, CRACR2A, THOC2, BCLAF3, EXOSC8, GUSBP2, ACSM2A, ZNF660,
CASP2, BLM, KIF20B, HSPE1-MOB4, PSPHP1, CIP2A, CNOT9, CTCFL, KDM5B, AASS, LRRC40, DELEC1, FAM111B, RP11-307A17.2, AC073065.3, BARD1, ARID2, RP11-153M7.3, FOXN2, ZNF93, LDHAL6CP, PEX13, GTSF1, AEBP2, ZNF43,
HMGN2, RASEF, CCL28, CHD1, NLRP12, C18orf54, MAPK1IP1L, IKZF3, ZNF518B, MTPAP, NUP160, MRPL50, RFTN2, PSMB6, RP11-132E11.3, SDCBP, PARPBP, TCF12, BAG4, SRP9, B3GALT1, NUGGC, TMSB15A, TMEM68, STRN3,
LCOR, C6orf62, HYAL4, CBX5, MDM4, OLA1P3, CKS2, SRSF10, ZFP42, RP1-305G21.1, ICE2, ZNF101, BROX, RP11-572P18.1, THUMPD1, LBR, MPHOSPH9, SRSF6, ZBTB8B, XRRA1, HNRNPA1P10, EIF3E, NUP107, PAN3, CDCA7,
ZNF430, ABCC6, ATAD5, TRAPPC2, TIA1, TRA2A, ZNF850, TMEM209, AF111168.1, DCAF13, LRRC19, CASP8, SMC3, RP5-837O21.2, NUDT19, CABP4, KIR3DX1, GADL1, PCLAF, TMEM40, KPNA1, WTAP, MCOLN3, HAUS6, NBPF14,
ERVMER34-1, REDIC1, SMIM31, GALR1, EFCAB3, FGD4, RP1-76C18.1, PSMB5, SACK1F, CARD8, ZNF891, KCNJ5, ESCO2, SOX4, SRFBP1, RP4-635E18.9, MIER1, MTND1P14, FAM110B, SLC47A1, AKR1D1, DAAM1, SRGAP2B, G2E3, ZNF85,
ENO1P2, ZNF426, SPDYE21, PPP6R3, ZNF708, SYNE2, DCP2, EIF1AY, ZNF100, CYP4F8, ECT2, ACKR2, CASP14, MMADHC, NHSL1, FANCL, ZFX, AP002962.1, ZNF626, USHBP1, RBMX, TSPAN10, EIF2S3, ZNF506, ARF6,
DLEU1, TTC39CP1, PRIM1, PTEN, EYA3, FANCM, ADNP, TCF23, ITGB8, BZW1, SKIDA1, TRMT61B, TRIM58, TMEM154, ZFHX4, SHISAL2A, RP11-57A24.2, PAFAH1B2, NUP37, DDX50P1, SNCAIP, HAT1, SULT1C5P, PLEKHH2, CARF,
RPL7, PRPF39, PRKY, PTBP2, NCMAP, SP4, NHLRC3, TSPAN6, ASB3, CRYZ, ZNF211, RP11-124L9.1, RP11-286N22.8, ZNF121, IZUMO2, ZNF814, SPN, PRPF40A, FAM76A, ANKRD20A19P, CEP83, F2RL3, RP11-1E11.2, ASPM, AC022182.2,
CYP1A2, PKD1L2, RP11-793H13.12, PTPRZ1, ADAM3A, CNOT2, ZEB1, THAP6, LCLAT1, KLHL28, ZNF292, PSMC6, RP11-619A10.1, QNG1, LINC02898, BRIP1, IFT81, NCAPG, SLC5A5, CNIH4, SAR1A, SLC60A2, ENAH, EEF1A1P9, CCT6A3P
